Organism: Mus musculus
Source: Gene Ontology annotations
Aspect: molecular function
Evidence codes: IBA biological aspect of ancestor; IEA electronic annotation; ISO sequence orthology

Genes annotated directly (1):
- Slc17a5 (solute carrier family 17 (anion/sugar transporter), member 5): enables, ISO; IBA; IEA

GO term: sialic acid transmembrane transporter activity
Enables the transfer of sialic acid from one side of a membrane to the other.
Identifier: GO:0015136
Parent terms: is a carbohydrate derivative transmembrane transporter activity
Child terms with annotated genes: sialic acid:proton symporter activity (1)
